# transferring

Organism: Homo sapiens
Source: Harmonizome dataset GeneRIF Biological Term Annotations
Set type: biological term
Association: gene-biological term associations from literature-supported statements describing functions of genes
Measurement: association by literature curation

Genes (8):
ACADM, PLTP, TIMP2, OS9, MT2A, PGK1, UGCG, SPTA1
